Organism: Homo sapiens
Source: Probes & Drugs

Targets (4):
- BTS1: biochemical pActivity 7.34
- FDPS (farnesyl diphosphate synthase): inhibitor
- GGPS1 (geranylgeranyl diphosphate synthase 1): inhibitor; biochemical pActivity 6.14
- UPPS: biochemical pActivity 4.51

Compound: (1-HYDROXY-1-PHOSPHONO-2-[1,1'
